Organism: Homo sapiens
Source: Harmonizome dataset ENCODE Transcription Factor Binding Site Profiles (part 1 of 2)
Set type: transcription factor binding site profile
Association: gene-transcription factor binding site profile associations by binding of transcription factor near transcription start site of gene in cell line
Measurement: transcription factor DNA-binding by ChIP-seq

Genes (4991):
A2M, AAAS, AAGAB, AAK1, AAR2, AARS1, AARS2, AASDH, ABAT, ABCA1, ABCA15P, ABCA17P, ABCA3, ABCB6, ABCC2, ABCC6, ABCC6P1, ABCC6P2, ABCD1, ABCD4, ABCE1, ABCF2, ABHD13, ABHD17A, ABHD2,
ABHD4, ABI2, ABITRAM, ABLIM1, ABT1, ACAD9, ACADM, ACADSB, ACADVL, ACAT2, ACBD3, ACIN1, ACO2, ACOT1, ACOT13, ACOT2, ACOT8, ACOX1, ACOX2, ACOX3, ACP6, ACSL3, ACSL5, ACSM2A, ACSM2B,
ACSS3, ACTB, ACTG1, ACTN4, ACTR1B, ACTR3, ACTR3C, ACVR1, ACVR2A, ACY1, ACYP2, ADAM17, ADAM9, ADAT2, ADD1, ADD3, ADGRG3, ADGRL1, ADH5, ADISSP, ADNP, ADNP2, ADPGK, ADRM1, ADSL,
AEBP2, AEN, AFF1, AFF4, AFG3L1P, AFG3L2, AFMID, AFTPH, AGBL5, AGFG2, AGK, AGL, AGO3, AGPS, AGT, AHCY, AHCYL1, AHI1, AHI1-DT, AHNAK, AHNAK2, AHSG, AIFM1, AIFM2, AIG1,
AIMP2, AJM1, AJUBA, AKAP1, AKAP10, AKAP13, AKAP8, AKAP8L, AKIRIN1, AKR1A1, AKR1B10, AKR1C1, AKR1C2, AKR7A2, AKT1S1, AKT2, ALAD, ALB, ALCAM, ALDH18A1, ALDH1L1, ALDH3A2, ALDH4A1, ALDH6A1, ALDOC,
ALG10, ALG10B, ALG11, ALG13, ALG1L1P, ALG5, ALKBH2, ALKBH5, ALMS1P1, ALOX12P2, ALOX5, ALOXE3, ALS2, AMACR, AMBP, AMD1, AMDHD2, AMFR, AMMECR1L, AMOTL2, AMT, AMZ2, ANAPC1, ANAPC10, ANAPC13,
ANAPC2, ANG, ANGEL1, ANGPTL8, ANKAR, ANKEF1, ANKIB1, ANKMY2, ANKRD1, ANKRD12, ANKRD13A, ANKRD13B, ANKRD13C, ANKRD13C-DT, ANKRD17, ANKRD18A, ANKRD18B, ANKRD20A1, ANKRD20A2P, ANKRD20A3P, ANKRD20A4P, ANKRD20A5P, ANKRD20A8P, ANKRD36, ANKRD36B,
ANKRD37, ANKRD39, ANKRD40, ANKRD53, ANKZF1, ANLN, ANO8, ANP32B, ANP32E, ANTKMT, ANTXR1, ANXA11, ANXA2P2, AOC4P, AOPEP, AP1AR, AP1G1, AP2A1, AP2A2, AP2B1, AP2M1, AP2S1, AP3B1, AP3S2, AP4M1,
AP4S1, AP5S1, AP5Z1, APBB2, APEX1, APH1A, APIP, APLF, APLP2, APMAP, APOA1, APOA2, APOA5, APOB, APOBEC1, APOBEC3B, APOBEC3C, APOBEC3D, APOBEC3F, APOBEC3G, APOC1, APOC1P1, APOC2, APOC3, APOE,
APOH, APOL1, APOLD1, APOM, APPBP2, APTX, AQP11, AQP7, AQP7P1, AQP7P3, ARB2A, ARB2BP, ARC, ARF4, ARFGAP1, ARFGAP2, ARFGEF2, ARFIP2, ARFRP1, ARG2, ARHGAP1, ARHGAP11A, ARHGAP11B, ARHGDIA, ARHGEF1,
ARHGEF12, ARHGEF28, ARID1A, ARID2, ARID3A, ARIH1, ARK2N, ARL1, ARL14EP, ARL16, ARL17A, ARL2BP, ARL4D, ARL5B, ARL6IP1, ARL6IP6, ARL8B, ARMC5, ARMCX3, ARNT, ARPC1B, ARPC4, ARPC4-TTLL3, ARRDC2, ARSB,
ASAH1, ASB1, ASB3, ASB6, ASB9, ASB9P1, ASF1A, ASGR1, ASGR2, ASH1L, ASH2L, ASL, ASPH, ASPHD1, ASPSCR1, ASXL1, ASXL2, ATAD2B, ATF1, ATF2, ATF3, ATF4, ATF5, ATF7, ATF7IP2,
ATG10, ATG101, ATG14, ATG16L1, ATG16L2, ATG4B, ATG5, ATG9A, ATL2, ATN1, ATOX1, ATP1A1, ATP1B1, ATP5F1D, ATP5F1E, ATP5MC1, ATP5MC3, ATP5ME, ATP5PD, ATP5PF, ATP6V0A1, ATP6V0B, ATP6V0C, ATP6V0E1, ATP6V1G1,
ATP6V1H, ATP7B, ATP8A1, ATP8B3, ATP9B, ATPSCKMT, ATR, ATRAID, ATRN, ATXN1, ATXN2L, AUP1, AURKA, AURKAIP1, AVL9, AVPI1, AXDND1, AXIN2, AZGP1, AZGP1P1, AZIN1, B3GALNT2, B3GAT3, B3GNT1, B4GALT3,
B4GALT5, B4GALT7, BACC1, BACH2, BAG2, BAG3, BARD1, BAX, BAZ2A, BAZ2B, BBC3, BBOF1, BBS1, BCAP31, BCAR1, BCAS2, BCAS3, BCCIP, BCKDK, BCL2L1, BCL2L11, BCL2L13, BCL2L2, BCL2L2-PABPN1, BCL3,
BCL6, BCL9L, BCLAF1, BCRP2, BCRP3, BCS1L, BDH1, BECN1, BEND6, BET1L, BFAR, BFSP1, BHLHA15, BHLHE40, BHLHE41, BICDL1, BICRA, BIN3, BIRC2, BIRC6, BLCAP, BLOC1S3, BLOC1S5, BLOC1S5-TXNDC5, BLOC1S6,
BLTP2, BLVRB, BMP4, BMPR2, BMS1, BMS1P1, BMS1P4, BNIP3L, BOC, BOD1L1, BOLA2, BOLA2B, BORCS7, BORCS7-ASMT, BORCS8, BORCS8-MEF2B, BPIFB2, BPNT1, BPTF, BRAT1, BRCA2, BRK1, BRWD1, BRWD1-AS1, BSDC1,
BSG, BST2, BTAF1, BTBD1, BTBD19, BTG1, BTG2, BTG3, BUD31, BYSL, BZW1, BZW2, C10orf95, C11orf24, C11orf68, C11orf71, C11orf91, C14orf119, C14orf93, C15orf61, C16orf95, C17orf100, C17orf58, C18orf32, C19orf44,
C19orf47, C19orf73, C1D, C1GALT1, C1orf35, C1orf74, C20orf204, C21orf91, C22orf46P, C2CD5, C2orf68, C2orf76, C2orf78, C3, C3orf52, C4BPB, C4orf46, C5, C5orf15, C6orf120, C6orf52, C6orf89, C8G, C8orf33, C8orf76,
C9orf72, C9orf78, CA13, CA5A, CAB39, CACFD1, CACUL1, CACYBP, CAGE1, CAHM, CALM1, CALM2, CALM3, CALR3, CAMK2D, CAMKMT, CAMLG, CAMTA1, CAP2, CAPN7, CAPNS1, CAPS2, CAPZA1, CARF, CARHSP1,
CARMIL3, CARMN, CARS1, CASD1, CASP3, CASTOR2, CASTOR3P, CASZ1, CATIP, CATSPER2P1, CATSPERG, CBLN3, CBX3P2, CBX8, CBY1, CBY3, CCAR2, CCDC121, CCDC126, CCDC134, CCDC138, CCDC142, CCDC144A, CCDC144BP, CCDC144CP,
CCDC146, CCDC148, CCDC150, CCDC159, CCDC18, CCDC190, CCDC198, CCDC25, CCDC34, CCDC38, CCDC40, CCDC47, CCDC50, CCDC57, CCDC74A, CCDC74B, CCDC85C, CCDC86, CCDC88A, CCDC92, CCDC9B, CCL15, CCL16, CCL20, CCL26,
CCN2, CCNA2, CCNC, CCND1, CCND3, CCNDBP1, CCNI, CCNK, CCNL1, CCNL2, CCNT2, CCNYL1, CCT4, CCT5, CCT6A, CCT7, CCZ1, CCZ1B, CD109, CD164, CD2AP, CD2BP2, CD320, CD58, CD63,
CD68, CD9, CDADC1, CDC16, CDC37, CDC37L1, CDC40, CDC42, CDC42BPG, CDC42EP1, CDC42EP4, CDC73, CDIP1, CDIPT, CDK10, CDK11A, CDK11B, CDK12, CDK19, CDK4, CDK5RAP1, CDK5RAP3, CDKN2AIP, CDON, CDPF1,
CDR2, CDRT15P3, CDS2, CDT1, CDV3, CEACAM18, CEBPA, CEBPB, CELF1, CELSR3, CEMIP2, CEMP1, CENATAC, CENPBD1P, CENPE, CENPN, CENPO, CENPP, CENPT, CENPU, CEP104, CEP250, CEP55, CEP63, CEP76,
CEP95, CEPT1, CES1, CES1P1, CES2, CFAP20, CFAP221, CFAP418, CFAP68, CFAP74, CFAP97, CFL1, CFL2, CFLAR, CGB1, CGB2, CGB3, CGRRF1, CHAF1A, CHCHD2, CHCHD4, CHD1L, CHD8, CHEK2, CHGB,
CHI3L2, CHMP1B, CHMP2A, CHMP3, CHMP4A, CHMP4B, CHMP4C, CHMP6, CHP1, CHPF, CHRFAM7A, CHST15, CHTF8, CIAO2A, CIAO2B, CIAO3, CIAPIN1, CIB1, CIDEC, CIDECP1, CILK1, CIMAP1C, CINP, CIP2A, CIPC,
CIRBP, CIRBP-AS1, CITED2, CKMT1A, CKMT1B, CKS1B, CKS2, CLASP1, CLASP2, CLCC1, CLCN2, CLCN3, CLCN6, CLCN7, CLCNKA, CLCNKB, CLDN7, CLDND2, CLEC18A, CLEC18B, CLEC18C, CLHC1, CLIC4, CLK1, CLNS1A,
CLPTM1, CLSTN3, CLTB, CLTC, CLU, CLUH, CLUHP3, CLUL1, CLYBL, CMC1, CMC2, CMPK1, CMSS1, CMTR1, CNBP, CNDP2, CNKSR3, CNN3, CNNM4, CNOT11, CNOT12, CNOT2, CNOT6, CNOT7, CNOT8,
CNOT9, CNPPD1, CNTNAP3, CNTNAP3B, CNTROB, COA1, COA4, COA5, COASY, COBL, COG5, COG8, COL27A1, COL6A1, COL6A4P1, COL7A1, COLGALT1, COMMD3, COMMD3-BMI1, COMMD4, COMMD6, COMMD9, COMT, COPB1, COPB2,
COPE, COPG1, COPS2, COPS4, COPS5, COPS7B, COPS8, COPS9, COQ10A, COQ10B, COQ2, COQ5, COQ8B, COQ9, CORO1C, COTL1, COX10, COX14, COX18, COX19, COX20, COX4I1, COX5A, COX7A2, CP,
CPE, CPEB4, CPLX2, CPNE1, CPNE2, CPPED1, CPSF1, CPSF2, CPSF3, CPSF4, CPSF6, CPT2, CRADD, CRBN, CREB1, CREB3, CREBL2, CREBRF, CREBZF, CREM, CRIM1, CRK, CRKL, CRLS1, CROCCP3,
CRTC2, CRY2, CRYBB2P1, CRYZ, CS, CSAD, CSKMT, CSNK1D, CSNK1E, CSNK1G3, CSNK2A1, CSNK2A3, CSRNP1, CSRNP2, CST1, CST3, CST4, CSTF1, CSTF3, CTAGE15, CTAGE4, CTAGE6, CTAGE9, CTC1, CTCF,
CTDNEP1, CTDSP1, CTDSP2, CTDSPL, CTF1, CTH, CTHRC1, CTIF, CTNNA1, CTNNAL1, CTNNB1, CTNND1, CTNS, CTSA, CTSO, CTTN, CTU2, CUEDC1, CUEDC2, CUL2, CUL4A, CUL7, CUL9, CUTA, CUX1,
CWC25, CWC27, CX3CL1, CXADR, CXXC1, CYB5A, CYB5D2, CYB5R3, CYBA, CYC1, CYCS, CYFIP1, CYP1A1, CYP2B6, CYP3A43, CYP3A5, CYP4F11, CYP4F12, CYP4F30P, CYP4V2, CYP51A1, CYREN, CYRIB, CYSTM1, CYTOR,
D2HGDH, DAAM1, DAGLA, DAGLB, DALRD3, DANCR, DAP, DAP3, DAPK3, DARS1, DAZAP1, DAZAP2, DBI, DBP, DCAF10, DCAF11, DCAF17, DCK, DCP1A, DCPH1, DCTN1, DCTN2, DCTN5, DCTN6, DCTPP1,
DCUN1D3, DCUN1D5, DDAH2, DDB1, DDI2, DDIT3, DDIT4, DDRGK1, DDT, DDTL, DDX1, DDX10, DDX11, DDX11L10, DDX11L2, DDX12P, DDX18, DDX19A, DDX19B, DDX27, DDX39B, DDX42, DDX46, DDX49, DDX5,
DDX50, DDX51, DDX54, DDX59, DEAF1, DECR2, DELE1, DENND4A, DENND5B, DENND6A, DENR, DEPDC4, DEPDC7, DEPP1, DFFB, DGAT1, DGCR6L, DHCR24, DHCR7, DHRS1, DHRS12, DHRS13, DHRS2, DHRS3, DHRS4,
DHRS4-AS1, DHRS4L1, DHRS4L2, DHX30, DHX32, DHX33, DHX36, DHX37, DHX38, DIABLO, DIAPH1, DIDO1, DIMT1, DISC1, DISP1, DISP3, DKK1, DLAT, DLEU2, DLG2, DLG4, DLST, DLX4, DMAP1, DMXL1,
DNAAF1, DNAAF19, DNAH1, DNAJA1, DNAJA2, DNAJB1, DNAJB2, DNAJB3P, DNAJB9, DNAJC14, DNAJC22, DNAJC27, DNAJC27-AS1, DNAJC5, DNAJC5B, DNAJC7, DNAJC9, DNAJC9-AS1, DNLZ, DNM1P41, DNM1P46, DNMBP, DNMT1, DNPH1, DOCK4,
DOCK7, DOHH, DOT1L, DPCD, DPH7, DPM1, DPP7, DPP8, DPP9, DPY19L2P1, DPY19L2P3, DPY19L4, DR1, DRAM1, DRAM2, DRAP1, DRC4, DRC8, DRG1, DRG2, DSE, DSN1, DSP, DSTN, DSTYK,
DTNA, DTWD1, DTX2, DUS4L, DUSP1, DUSP10, DUSP14, DUSP16, DUSP28, DUSP3, DUSP5P1, DUSP6, DUSP8, DUT, DUX4, DUX4L2, DUX4L3, DUX4L4, DUX4L5, DUX4L6, DUX4L7, DUX4L8, DVL2, DYNC1H1, DYNC1I2,
DYNC1LI2, DYNLRB1, DYNLT1, DYNLT2, DYNLT3, DYNLT4, DYRK1A, DZIP3, E2F4, E2F6, E4F1, EAPP, EARS2, EBPL, ECD, ECH1, ECHDC1, ECHS1, ECI1, EDC4, EEA1, EED, EEF1A1, EEF1A2, EEF1AKMT3,
EEF1B2, EEF1D, EEF2, EEF2KMT, EFCAB11, EFCAB14, EFEMP2, EFL1, EFNA1, EFTUD2, EGLN1, EGLN2, EGOT, EGR2, EHD1, EIF1, EIF1B, EIF2A, EIF2AK1, EIF2B3, EIF2B4, EIF3A, EIF3B, EIF3C, EIF3CL,
EIF3D, EIF3G, EIF3H, EIF3J, EIF4A1, EIF4A2, EIF4A3, EIF4E, EIF4E2, EIF4G2, EIF4H, EIF5, EIF6, EIPR1, ELAC1, ELF1, ELF3, ELK4, ELL, ELMOD3, ELOA, ELOA3BP, ELOA3P, ELOVL2, ELOVL5,
ELOVL6, ELP1, ELP2, ELP3, ELP5, EMC2, EMC6, EMC8, EMC9, EME2, EML2, EML6, EMP2, EMP3, EMX1, ENAH, ENC1, ENDOV, ENKUR, ENO1, ENO1-AS1, ENO2, ENO3, ENOPH1, ENOSF1,
ENPP1, ENSA, ENTPD2, ENTPD3-AS1, ENTPD5, ENTR1, ENTREP3, ENY2, EP300, EP400, EP400P1, EPAS1, EPB41L2, EPB41L4A-AS1, EPB41L4B, EPB41L5, EPCAM, EPG5, EPHA2, EPM2A, EPN1, EPN2, EPOP, EPOR, EPS15,
EPS8, EPS8L2, ERAP1, ERBB3, ERBIN, ERCC1, ERCC3, ERCC5, ERF, ERGIC1, ERGIC2, ERI1, ERI2, ERLEC1, ERLIN1, ERLIN2, ERMARD, ERN1, ERP44, ERRFI1, ERV3-1, ESCO1, ESCO2, ESF1, ESRP2,
ESS2, ESYT1, ESYT2, ESYT3, ETF1, ETFA, ETFB, ETFDH, ETNK1, ETS2, ETV2, ETV4, EVA1A, EVA1B, EWSR1, EXD1, EXD3, EXOC3L1, EXOC3L4, EXOC7, EXOG, EXOSC4, EXOSC6, EXOSC8, EXT1,
EXTL2, EZR, F2, F3, F7, F8A3, FAAH, FABP1, FABP5P3, FADD, FADS1, FADS3, FAF1, FAF2, FAHD1, FAHD2A, FAHD2B, FAM110A, FAM111B, FAM114A2, FAM117B, FAM131A, FAM133B, FAM138A, FAM138B,
FAM138C, FAM138D, FAM138E, FAM138F, FAM149B1, FAM157A, FAM157B, FAM162A, FAM168B, FAM174C, FAM177A1, FAM182B, FAM184A, FAM185A, FAM197Y2, FAM201A, FAM20B, FAM225A, FAM225B, FAM227B, FAM27B, FAM27C, FAM43A, FAM43B, FAM53C,
FAM66A, FAM66B, FAM66C, FAM66D, FAM66E, FAM86B1, FAM86B2, FAM86C1P, FAM86C2P, FAM86DP, FAM86EP, FAM86FP, FAM86HP, FAM90A1, FAM90A25P, FAN1, FANCA, FANCD2, FANCI, FARP2, FARS2, FASN, FASTK, FASTKD1, FASTKD4,
FAU, FBF1, FBLN1, FBLN7, FBXL14, FBXL17, FBXL20, FBXL9P, FBXO2, FBXO22, FBXO25, FBXO31, FBXO32, FBXO33, FBXO34, FBXO36, FBXO38, FBXO42, FBXO44, FBXO45, FBXO48, FBXO5, FBXO7, FBXW10, FBXW10B,
FBXW2, FBXW5, FCGR2A, FCHSD2, FCSK, FDX2, FDXACB1, FEM1B, FEM1C, FERMT2, FGA, FGF7P3, FGF7P6, FGFR4, FGGY, FGL1, FHOD1, FKBP14, FKBP1B, FKBP2, FKBP7, FLCN, FLJ13224, FLJ21408, FLJ36000,
FLJ36777, FLJ39080, FLJ42351, FLVCR1, FLVCR1-DT, FLYWCH1, FMC1, FMNL2, FMO5, FN1, FNBP4, FNDC3B, FNDC4, FNIP1, FNTA, FNTB, FOS, FOSB, FOSL1, FOSL2, FOXA1, FOXA2, FOXD4, FOXD4L1, FOXD4L3,
FOXD4L4, FOXD4L5, FOXD4L6, FOXJ3, FOXK1, FOXK2, FOXM1, FOXO3, FOXP1, FOXQ1, FOXRED1, FPGS, FRA10AC1, FRAT1, FRAT2, FRG1, FRG1BP, FRMD6-AS1, FRS2, FRS3, FSCN1, FST, FSTL3, FTH1, FTL,
FUNDC2, FURIN, FUS, FUT2BP, FUT5, FXN, FXR1, FXYD1, FXYD2, FYCO1, FZD5, FZR1, G6PC1, G6PC3, GAB2, GABARAP, GABARAPL1, GABPA, GABPB1, GABPB1-IT1, GADD45A, GADD45B, GAL3ST2, GALE, GALK2,
GALNS, GALNT10, GAMT, GANAB, GAPDH, GAPVD1, GAREM1, GARRE1, GARS1, GAS5, GATA4, GATAD1, GATC, GATD3, GBE1, GBP2, GCAT, GCC1, GCC2, GCDH, GCFC2, GCH1, GCHFR, GCLC, GCLM,
GCN1, GCSH, GDF15, GDF9, GDI2, GDPGP1, GEMIN7, GET4, GFER, GGA2, GGA3, GGCX, GGT3P, GGT5, GGT8P, GGTLC2, GHITM, GID8, GIGYF2, GIN1, GINS4, GIPC1, GIT1, GK, GKAP1,
GLB1L, GLDC, GLG1, GLI1, GLI4, GLO1, GLOD4, GLRX, GLRX2, GLS, GLT8D1, GLTPD2, GLUD1, GLYCTK, GLYR1, GM2A, GMCL1, GMDS, GMEB2, GMFB, GMPPA, GMPR2, GNA12, GNAI2, GNB2,
GNG3, GNG4, GNG5, GNL2, GNL3, GNPDA1, GNPTG, GNS, GOLGA1, GOLGA6A, GOLGA6B, GOLGA6C, GOLGA6D, GOLGA6L1, GOLGA6L10, GOLGA6L5P, GOLGA6L6, GOLGA6L9, GOLGA8B, GOLGA8IP, GOLPH3, GOLT1B, GON7, GORASP2, GPAT3,
GPATCH2L, GPATCH8, GPBP1, GPBP1L1, GPC6, GPCPD1, GPHRA, GPHRB, GPN1, GPN2, GPR108, GPR3, GPR39, GPRC5C, GPS2, GPT, GPT2, GPX1, GPX3, GPX4, GRB2, GRB7, GRHPR, GRN, GRSF1,
GSE1, GSG1, GSK3A, GSPT1, GSR, GSTA4, GSTCD, GSTK1, GSTO1, GSTT2, GSTT2B, GTF2A1, GTF2A2, GTF2B, GTF2H1, GTF2H2, GTF2H2B, GTF2H2C, GTF2H2C_2, GTF2IP1, GTF2IRD1, GTF2IRD2, GTF2IRD2B, GTF3A, GTF3C1,
GTF3C2, GTF3C3, GTPBP1, GTPBP2, GTPBP3, GUCD1, GUK1, GUSB, GUSBP1, GUSBP15, GUSBP2, GUSBP3, GUSBP4, GUSBP9, H1-0, H1-10, H1-10-AS1, H1-2, H1-4, H2AB1, H2AB2, H2AB3, H2AC12, H2AC13, H2AC14,
H2AC15, H2AC16, H2AC17, H2AC18, H2AC19, H2AC20, H2AC21, H2AC4, H2AC6, H2AC7, H2AX, H2BC12, H2BC13, H2BC14, H2BC15, H2BC17, H2BC18, H2BC20P, H2BC21, H2BC4, H2BC5, H2BC7, H2BP1, H3-3A, H3-3B,
H3C10, H3C13, H3C14, H3C15, H3C2, H3C4, H3P6, H4C11, H4C12, H4C14, H4C15, H4C16, H4C2, H4C3, H4C4, H4C5, H4C8, H6PD, HAAO, HACE1, HADHA, HADHB, HAGH, HAL, HAP1,
HAPSTR1, HARS1, HARS2, HAT1, HAUS2, HAUS5, HAUS8, HAX1, HBP1, HBS1L, HCFC1, HCFC1R1, HCG11, HCG25, HDAC1, HDAC2, HDAC3, HDAC4, HDAC7, HDHD3, HDLBP, HEATR5A, HEBP2, HECA, HECTD1,
HECTD3, HELQ, HERC2, HERC2P2, HERC2P3, HERC2P7, HERC2P9, HERPUD1, HERPUD2, HES1, HES4, HES6, HES7, HEXA, HEXA-AS1, HEXB, HEXD, HEXIM1, HEXIM2, HFE, HGD, HGFAC, HGH1, HGS, HGSNAT,
HIBADH, HIBCH, HIC1, HIC2, HID1, HIGD1A, HINT3, HIRA, HIRIP3, HIVEP1, HIVEP2, HJURP, HK2, HLA-H, HLF, HMBOX1, HMGA1, HMGCR, HMGN2, HMGN4, HMOX1, HNF1A, HNF1B, HNF4A, HNMT,
HNRNPA0, HNRNPA1L2, HNRNPA3, HNRNPC, HNRNPD, HNRNPDL, HNRNPF, HNRNPH1, HNRNPK, HNRNPL, HNRNPLL, HNRNPM, HNRNPR, HNRNPU, HOOK2, HOXA4, HOXC10, HOXD1, HP, HP1BP3, HPCAL1, HPD, HPN, HPR, HPS4,
HPS5, HRCT1, HRG, HS1BP3, HS3ST3B1, HS6ST1, HSCB, HSD17B11, HSD17B2, HSD17B7, HSD17B7P2, HSD3B7, HSDL1, HSP90AB1, HSPA13, HSPA1L, HSPA5, HSPA8, HSPB1, HSPB8, HSPBAP1, HSPD1, HSPE1, HSPE1-MOB4, HTRA2,
HTT, HTT-AS, HUS1, HYAL2, HYAL3, HYPK, IARS1, IARS2, IBA57, IBTK, ICAM1, ID1, ID2, IDE, IDH1, IDH3B, IDI1, IDS, IDUA, IER2, IER3, IER5, IER5L, IFITM3, IFNA10,
IFNA4, IFNGR1, IFRD1, IFT20, IFT38, IFT52, IFT57, IFT74, IFT88, IGF1R, IGF2-AS, IGF2BP1, IGF2R, IGFBP1, IGFBP2, IGFBP6, IK, IKBKG, IKZF5, IL11RA, IL20RB, IL27, IL32, IL4I1, IL6R,
ILF2, ILF3, ILK, IMMP2L, IMPA1, IMPA2, IMPDH2, INAFM1, ING5, INHA, INHBE, INO80B, INO80B-WBP1, INO80C, INO80D, INO80E, INPP5A, INPP5B, INPP5K, INSIG2, INSR, INTS1, INTS10, INTS12, INTS14,
INTS15, INTS4P1, INTS4P2, INTS5, INTS6, INTS9, INVS, IP6K2, IPO4, IPPK, IQCH, IQCK, IQCN, IQSEC3, IQUB, IRAK1, IRF2BP1, IRF2BP2, IRF2BPL, IRF9, IRX3, ISG20, ISL2, IST1, ITGAE,
ITGB1, ITGB1BP1, ITGB5, ITIH3, ITIH4, ITPA, ITPKC, ITPR1, ITPR2, IVNS1ABP, IZUMO4, JADE2, JAG1, JAK2, JMJD1C, JMY, JOSD1, JPT1, JPT2, JPX, JUN, JUNB, JUND, KANSL1L, KANSL3,
KARS1, KAT6A, KATNA1, KATNB1, KATNIP, KAZALD1, KBTBD2, KBTBD4, KBTBD7, KCNAB2, KCNH4, KCNJ11, KCNJ4, KCNQ1OT1, KCTD11, KCTD18, KCTD2, KCTD20, KCTD3, KCTD5, KDF1, KDM3A, KDM3B, KDM4C, KDM5B,
KDM5C, KDSR, KEAP1, KHDC4, KHDRBS3, KHK, KHNYN, KIAA0232, KIAA0513, KIAA0753, KIAA1143, KIAA1586, KIAA2013, KICS2, KIF11, KIF14, KIF15, KIF16B, KIF1B, KIF21A, KIF2C, KIF3B, KIF5C, KIFC3, KIR2DL1,
KLB, KLC1, KLC4, KLF10, KLF11, KLF13, KLF6, KLF7, KLF9, KLHDC2, KLHDC4, KLHDC8B, KLHL11, KLHL12, KLHL15, KLHL21, KLHL27, KLHL40, KLHL5, KLLN, KLRC2, KLRC3, KMT2C, KMT2E, KMT5A,
KMT5B, KMT5C, KNL1, KNOP1, KPNA2, KPNA3, KPNA5, KPNA7, KPNB1, KRABD5, KRAS, KRCC1, KRIT1, KRT18, KRT8, KRTAP10-12, KRTAP10-6, KYAT1, KYAT3, LAMB2, LAMP1, LAMP2, LAMTOR5, LANCL2, LAP3,
LAPTM4B, LARGE1, LARP1B, LARP4, LARS2, LASP1, LATS1, LATS2, LBR, LBX2, LCAT, LCK, LDAH, LDHA, LDHD, LDLR, LDLRAD1, LEAP2, LEFTY1, LEKR1, LENG9, LEPROTL1, LETM1, LGALS1, LGALS3BP,
LGALS7, LGALSL, LGI4, LGR4, LGR5, LHX6, LIG4, LIMK1, LIMS3, LIMS3-LOC440895, LIMS4, LIN52, LIN54, LINC00111, LINC00112, LINC00115, LINC00239, LINC00240, LINC00242, LINC00261, LINC00273, LINC00313, LINC00339, LINC00479, LINC00494,
LINC00612, LINC00862, LINC01011, LINC01547, LINC02249, LINC02897, LINC03042, LIPT1, LMBRD1, LMBRD2, LMNA, LMNB2, LMTK2, LNPEP, LNPK, LNX1, LNX2, LOC100093631, LOC100128361, LOC100128531, LOC100129046, LOC100129361, LOC100129518, LOC100130451, LOC100130691,
LOC100131564, LOC100131655, LOC100132352, LOC100132356, LOC100133091, LOC100133920, LOC100134868, LOC100190986, LOC100272216, LOC100286922, LOC100287042, LOC100287944, LOC100288069, LOC100288181, LOC100288778, LOC100288842, LOC100288846, LOC100288911, LOC100289230, LOC100289361, LOC100289511, LOC100289561, LOC100294362, LOC100499194, LOC100505782,
LOC100506083, LOC100506713, LOC100506746, LOC100506990, LOC100507053, LOC100507557, LOC100630918, LOC100630923, LOC113230, LOC143666, LOC145837, LOC148413, LOC150776, LOC154761, LOC220729, LOC283922, LOC284788, LOC285074, LOC286190, LOC286359, LOC339807, LOC344967, LOC388242, LOC389765, LOC391322,
LOC400548, LOC400927, LOC401052, LOC439994, LOC440028, LOC440434, LOC440600, LOC440910, LOC441242, LOC606724, LOC613037, LOC613038, LOC642236, LOC642361, LOC642846, LOC643339, LOC644172, LOC644656, LOC644936, LOC644961, LOC645166, LOC645513, LOC646762, LOC647323, LOC652276,
LOC654342, LOC728323, LOC728554, LOC728613, LOC728730, LOC728743, LOC729506, LOC730668, LOC81691, LONRF1, LONRF3, LOXL4, LPAL2, LPP, LPP-AS2, LPXN, LRATD2, LRIF1, LRP1, LRP10, LRP6, LRPPRC, LRRC1, LRRC14, LRRC15,
LRRC27, LRRC37A3, LRRC40, LRRC41, LRRC57, LRRC59, LRRC61, LRRC73, LRRC8A, LRRC8E, LRRFIP2, LRSAM1, LRTOMT, LSG1, LSM10, LSM11, LSM12, LSM14B, LSM3, LSM5, LSR, LTAP1, LTBP3, LTN1, LTV1,
LUC7L, LUC7L2, LUC7L3, LURAP1L, LUZP1, LYNX1, LYPLA1, LYPLA2, LYRM1, LYRM4, LYSET, LYSMD3, LYSMD4, LYZ, LZIC, LZTS1, MAB21L3, MAB21L4, MAD2L1BP, MADD, MAEA, MAF, MAFF, MAFG, MAFG-AS1,
MAGI2, MAGI2-AS3, MAGOHB, MAGT1, MAIP1, MAK16, MALAT1, MAML3, MAMSTR, MAN1A1, MAN1A2, MAN1B1, MAN2C1, MAOA, MAP1B, MAP1LC3B, MAP2K1, MAP2K2, MAP2K3, MAP3K11, MAP3K13, MAP3K3, MAP3K7CL, MAP4K3, MAP7D1,
MAPK1IP1L, MAPK6, MAPK8IP3, MAPKAPK5, MAPKAPK5-AS1, MAPRE1, MARCHF2, MARCHF6, MARCHF7, MARCHF8, MARCKS, MARCKSL1, MARF1, MARVELD2, MAST1, MAST2, MASTL, MAT2A, MATCAP2, MAVS, MAX, MAZ, MBD3, MBD6, MBLAC1,
MBLAC2, MBNL1, MBNL2, MBOAT7, MBTD1, MBTPS2, MC1R, MCAT, MCC, MCCD1, MCEE, MCL1, MCM4, MCM7, MCM8, MCOLN1, MCRIP1, MCTS2, MDC1, MDH1, MDK, MDM2, MDM4, MDP1, MED1,
MED12L, MED13, MED15, MED17, MED20, MED23, MED25, MED28, MED29, MED31, MEF2B, MEF2D, MEIOB, MEIS1, MELTF, MEMO1, MEPCE, MEPE, MET, METAP1, METAP1D, METTL1, METTL13, METTL15, METTL16,
METTL21A, METTL26, METTL2B, METTL8, METTL9, MFAP3, MFAP3L, MFN2, MFSD11, MGAT1, MGAT2, MGAT4B, MGC72080, MGME1, MGRN1, MGST2, MIA2, MIB1, MICALL1, MICALL2, MIDEAS, MIDN, MIEN1, MIF4GD, MIMS1,
MIMT1, MINDY2, MIR1-1, MIR1181, MIR1185-1, MIR1208, MIR1224, MIR1244-1, MIR1281, MIR1282, MIR1292, MIR1324, MIR1538, MIR1539, MIR17HG, MIR181B2, MIR1908, MIR191, MIR1914, MIR1915, MIR1915HG, MIR1976, MIR208B, MIR21, MIR210,
MIR210HG, MIR22, MIR22HG, MIR2392, MIR26B, MIR300, MIR30B, MIR3142, MIR3143, MIR3148, MIR3153, MIR3175, MIR3176, MIR3178, MIR3179-1, MIR3179-2, MIR3179-3, MIR3180-1, MIR3180-2, MIR3180-3, MIR3180-4, MIR3180-5, MIR3188, MIR3189, MIR3190,
MIR3191, MIR3193, MIR320A, MIR330, MIR3648-1, MIR3651, MIR3655, MIR3661, MIR3675, MIR3678, MIR3687-1, MIR375, MIR376A1, MIR376A2, MIR376B, MIR376C, MIR3926-1, MIR3926-2, MIR3944, MIR425, MIR4257, MIR4258, MIR4317, MIR4426, MIR4429,
MIR4434, MIR4437, MIR4440, MIR4449, MIR4461, MIR4462, MIR4470, MIR4471, MIR4485, MIR4492, MIR4505, MIR4515, MIR4516, MIR4519, MIR4521, MIR4522, MIR4523, MIR4530, MIR4638, MIR4645, MIR4647, MIR4648, MIR4651, MIR4658, MIR4664,
MIR4715, MIR4727, MIR4729, MIR4733, MIR4734, MIR4737, MIR4738, MIR4754, MIR4756, MIR4761, MIR4784, MIR4796, MIR483, MIR484, MIR548H2, MIR549A, MIR561, MIR596, MIR636, MIR647, MIR654, MIR663A, MIR7-3, MIR7-3HG, MIR718,
MIR760, MIR933, MIR941-1, MIR941-2, MIR941-3, MIR941-4, MIS18BP1, MISP, MITD1, MIX23, MKKS, MKNK2, MLF2, MLLT10, MLLT6, MLST8, MLX, MLXIPL, MMADHC, MMP11, MMP15, MMP19, MNMIP1, MNT, MNX1

Gene set: JUND_HepG2_hg19_2
